Fructose Metabolism
Rattus norvegicus, SMPDB, Enrichment Map gene sets

Identifier: SMP0012445
Note: members projected from human orthologs

Genes (4):
- Aldoa (aldolase, fructose-bisphosphate A)
- Fbp1 (fructose-bisphosphatase 1)
- Pfkfb2 (6-phosphofructo-2-kinase/fructose-2,6-biphosphatase 2)
- Sord (sorbitol dehydrogenase)
